megalencephalic leukoencephalopathy with subcortical cysts 1
Xenopus tropicalis, Alliance of Genome Resources disease annotations

A megalencephalic leukoencephalopathy with subcortical cysts characterized by early-onset macrocephaly and delayed-onset neurologic deterioration, including cerebellar ataxia, spasticity, epilepsy, and mild cognitive decline, that has material basis in homozygous or compound heterozygous mutation in the MLC1 gene on chromosome 22q13.

Identifier: DOID:0080316
Synonyms: MLC1; MLC1-RELATED CONDITION; Van Der Knaap disease
Parent terms: is a autosomal recessive disease; is a megalencephalic leukoencephalopathy with subcortical cysts
Evidence codes: IEA electronic annotation

Associated genes (1):
- mlc1 (megalencephalic leukoencephalopathy with subcortical cysts 1): implicated via orthology, IEA based on MLC1 (Hsa), Mlc1 (Mmu)
